microRNA set: TUFM
Species: Homo sapiens
Database: miEAA, miRTarBase mature

microRNAs (7):
- hsa-miR-1260b
- hsa-miR-186-5p
- hsa-miR-28-5p
- hsa-miR-324-5p
- hsa-miR-339-5p
- hsa-miR-615-3p
- hsa-miR-92a-3p
